Cell type: Exhausted CD8+ T cell, Bladder, Bladder Cancer
Species: Homo sapiens
Database: CellMarker 2.0
Cell Ontology: CL:0000625
Papers: Immunosuppressive tumor-associated macrophages expressing interlukin-10 conferred poor prognosis and therapeutic vulnerability in patients with muscle-invasive bladder cancer. Journal for immunotherapy of cancer 2022 (PMID 35338085)
Tissue: Bladder
Condition: Bladder Cancer

Marker genes (5):
- CTLA4 (cytotoxic T-lymphocyte associated protein 4): reported as CTLA-4; experiment (PMID 35338085)
- HAVCR2 (hepatitis A virus cellular receptor 2): experiment (PMID 35338085)
- LAG-3: experiment (PMID 35338085)
- PDCD1 (programmed cell death 1): reported as PD-1; experiment (PMID 35338085)
- TIGIT (T cell immunoreceptor with Ig and ITIM domains): experiment (PMID 35338085)
